# MSaapaapap

Organism: Caenorhabditis elegans
Source: WormBase anatomy annotations

embryonic cell

Genes expressed here (2):
- egl-18 (Putative transcription factor egl-18): WBPaper00004833
- elt-6 (Transcription factor elt-6): WBPaper00004833

Identifier: WBbt:0006639
Parent terms: is a apoptotic cell; is a embryonic cell
